Organism: Homo sapiens
Source: Harmonizome dataset GO Biological Process Annotations 2015
Set type: biological process

Genes (4):
- FGB (fibrinogen beta chain)
- GCK (glucokinase)
- INHBB (inhibin subunit beta B)
- PID1 (phosphotyrosine interaction domain containing 1)

Gene set: cellular response to leptin stimulus
Any process that results in a change in state or activity of a cell (in terms of movement, secretion, enzyme production, gene expression, etc.) as a result of a leptin stimulus. Leptin is a hormone manufactured primarily in the adipocytes of white adipose tissue, and the level of circulating leptin is directly proportional to the total amount of fat in the body. It plays a key role in regulating energy intake and energy expenditure, including appetite and metabolism. (Gene Ontology, GO_0044320)
Link: http://amigo.geneontology.org/amigo/term/GO:0044320
